EIF4G1 (Homo sapiens): relations recorded in MSigDB transcription factor motif sets

EIF4G1 has its expression controlled by ARNT; ATF4; BACH1; BACH2; E2F1; ELK1; FOXJ1; FOXO1; FOXO4; GATA2; HAND1; HIF1A; HMGA1; HNF4A; JUN; LEF1; MAFG; MAX [PMID 18593934]; MAZ; MYC [PMID 18593934]; MYCN; NF1; NFE2; NFE2L2; NHLH1.
EIF4G1 has its expression controlled by NR2F2; PAX2; PAX4; PPARA; PTF1A; REL; RELA; RREB1; RXRB; SP1; SP3; SPZ1; SREBF1; STAT1; STAT3; YY1; ZEB1; ZIC1.